negative regulation of hemostasis
Homo sapiens, miEAA, miRPathDB GO Biological process mature

microRNAs (3):
hsa-miR-143-3p, hsa-miR-204-5p, hsa-miR-29b-3p
